voltage-gated potassium channel activity involved in ventricular cardiac muscle cell action potential repolarization
Sus scrofa, Gene Ontology annotations

Enables the transmembrane transfer of a potassium ion by a voltage-gated channel through the plasma membrane of a ventricular cardiomyocyte contributing to the repolarization phase of an action potential. A voltage-gated channel is a channel whose open state is dependent on the voltage across the membrane in which it is embedded.

Identifier: GO:1902282
Synonyms: voltage-dependent potassium channel activity involved in ventricular cardiac muscle cell action potential; voltage-gated potassium ion channel activity involved in ventricular cardiac muscle cell action potential; voltage-sensitive potassium channel involved in ventricular cardiac muscle cell action potential
Parent terms: is a voltage-gated potassium channel activity involved in cardiac muscle cell action potential repolarization
Aspect: molecular function
Evidence codes: IBA biological aspect of ancestor; IEA electronic annotation

Genes annotated directly (4):
- KCNE2 (potassium voltage-gated channel subfamily E regulatory subunit 2): contributes to, IBA | enables, IEA
- KCNE4 (potassium voltage-gated channel subfamily E regulatory subunit 4): contributes to, IBA
- KCNE1 (potassium voltage-gated channel subfamily E regulatory subunit 1): contributes to, IBA; IEA
- KCNE5 (potassium voltage-gated channel subfamily E regulatory subunit 5): contributes to, IBA

Genes annotated directly: enables, IEA (4):
SCN2B, KCNQ1, KCNH2, KCNJ8
